Organism: Candida albicans SC5314
Source: Gene Ontology annotations
Aspect: cellular component
Evidence codes: IEA electronic annotation

Genes annotated directly (2):
- FUM11 (fumarase): part of, IEA
- FUM12 (Fum12p): part of, IEA

Further genes annotated to more specific terms (6):
CAALFM_C502190CA, KGD1, KGD2, LPD1, LSC1, LSC2

GO term: tricarboxylic acid cycle heteromeric enzyme complex
Any of the heteromeric enzymes that act in the TCA cycle.
Identifier: GO:0045239
Synonyms: TCA cycle enzyme complex
Parent terms: is a catalytic complex; part of cytoplasm
Child terms with annotated genes: succinate-CoA ligase complex (2); oxoglutarate dehydrogenase complex (4)
